Gene set: Human papillomavirus type 6b
Species: Homo sapiens
Database: Harmonizome dataset Virus MINT Protein-Virus Interactions
Set type: virus
Association: protein-virus associations from curated protein interaction studies
Measurement: association by literature curation

Genes (15):
- CDKN1A (cyclin dependent kinase inhibitor 1A)
- CREBBP (CREB binding lysine acetyltransferase)
- CSNK2A1 (casein kinase 2 alpha 1)
- DLG1 (discs large MAGUK scaffold protein 1)
- DNAJA3 (DnaJ heat shock protein family (Hsp40) member A3)
- E2F1 (E2F transcription factor 1)
- EP300 (EP300 lysine acetyltransferase)
- GPS2 (G protein pathway suppressor 2)
- KAT2B (lysine acetyltransferase 2B)
- MAGI1 (membrane associated guanylate kinase, WW and PDZ domain containing 1)
- MCM7 (minichromosome maintenance complex component 7)
- RB1 (RB transcriptional corepressor 1)
- SERTAD1 (SERTA domain containing 1)
- UBR4 (ubiquitin protein ligase E3 component n-recognin 4)
- ZYX (zyxin)
